Transcription factor: SOX13 (SRY-box transcription factor 13)
Species: Homo sapiens
Database: ChEA3 tissue library, ovary
Content: genes co-expressed with the factor in samples of this tissue

Co-expressed genes (300):
SLC27A1, NOTCH4, SPG7, PLXNB1, ANO9, GMEB2, SETD1B, MEGF6, AKAP8L, TNK2, RBM38, TIMM29, DNAJC5, OBSCN, PLXND1, CAND2, NPEPL1, BRD4, CTD-2192J16.24, FGFRL1, KLHL26, TMEM8B, ITPKB, PKN1, IGSF8,
MIB2, HDAC5, IFT140, RGS12, B4GALT7, PLXNB2, CLK2, GRIK5, SEMA4C, RNF44, CLDN5, USP17L23, LTBP3, MORN1, PPP1R37, IGSF9, AHDC1, CELSR2, HOOK2, FOXK1, PRR12, COMP, ACACB, SMARCC2, PASK,
SLC27A3, CC2D1A, FBXL14, DMPK, EFEMP2, MAU2, TMPPE, SNED1, TSPAN9, HACL2, CROCC, PACS2, PCNX3, ELN, IQCN, CASZ1, USE1, CFAP410, GAA, NCOR2, KMT2D, SETD1A, KMT2B, LETM1, ARVCF,
RP11-514P8.6, PRKCZ, ULK1, PRPF40B, RPTOR, GGT7, FBLN2, ODAD1, DTX2P1, SCAMP4, FKBP8, AC007192.4, RP1-317E23.6, CASKIN2, AC090498.1, RETREG2, ST14, SIN3B, TECPR1, PLEKHG5, RASSF10, FBXO44, INF2, NISCH, VANGL2,
ADGRE5, PHF8, PRKD2, SBNO2, SYTL1, ITPR3, JAG2, ATP13A1, WIZ, LEMD2, MN1, MYH14, SH2B1, RNF31, ELL, EHMT2, WASH6P, AURKB, NOL4L, BTBD2, CRTC1, PCDH1, MRNIP, STK11, UTP3,
KRT42P, ROGDI, WDR97, ZSCAN25, EXOC3, TSC2, PRELID1, TMC5, AC004076.9, ODAD3, SKI, FBN3, SYNGAP1, JUP, AC127070.1, ABCC10, INTS11, CD40, OGFR, IGLON5, ING5, LRPAP1, EMC10, ALKBH4, SIX5,
IDUA, ADGRL1, FNTB, WFS1, GPAA1P2, UVSSA, SLC12A7, TBC1D17, LAMA5, RFX1, ORMDL3, TMEM63A, ABCA2, EP400, AC017081.2, ACE, HHIPL1, AARS2, PLEKHG4B, LIMS2, ERG, SART1, CHST1, VWF, RERE,
PIGQ, SLC12A9, NT5DC2, ARHGEF17, CUL7, CTD-2574D22.6, ZNF497, PTPN23, MYO15B, LLGL1, SLC26A1, CCDC120, TPSAB1, SLC26A11, WDR13, TRAPPC12, LPAR2, VWA1, CDK18, HYAL2, PRICKLE3, PPL, TMEM127, UBAP2L, MGAT4B,
TRIM41, LRRTM4, ZC3H4, WDR4, EEF2K, SRCAP, ZFYVE21, TNFRSF25, PLEKHM1P1, LRP1, MYO9B, RP5-877J2.1, TBC1D16, TMEM39B, ZNF512B, XAB2, WDR24, ITGB4, KLHDC4, TPCN2, ZNF316, SPON2, RP11-384K6.6, SLIT3, PARP10,
AP003068.18, ATN1, RP11-20I23.1, CPNE1, ZSWIM4, PRRG2, SLC39A6, LLGL2, ACAP1, ABTB1, ZNRF3, CPXM1, MXRA8, SOX12, RBM47, NEURL4, GPR153, KANSL1, NTHL1, HIF3A, ASPSCR1, PDGFRB, CTSF, DCAF15, PRKCSH,
FAAH, PALD1, NOTCH1, CLDN3, RNF43, SH3TC1, FAM20C, TBCD, EPS8L1, LMF1, VPS51, RNPEPL1, SPTBN2, ABHD8, AKT1, ANGPTL2, HES2, ZNF785, PLXNA1, NELFA, NOTCH3, MAN2A2, RAD9A, NCDN, STAB1,
ACTR1B, CASTOR2, MICALL2, RYR1, USF2, D2HGDH, CORO1B, CTBP1, THUMPD3P1, MRPL28, UBE2O, ELMO3, STX4, RGMA, SLC39A7, GPR173, RAB11B, CAPN1, RILPL1, UNC5B, UCK1, KDM2B, LZTS2, ATP13A2, CSAD
